# regulation of microtubule cytoskeleton organization

Organism: Candidozyma auris
Source: Gene Ontology annotations
Aspect: biological process
Evidence codes: IEA electronic annotation

Any process that modulates the frequency, rate or extent of the formation, arrangement of constituent parts, or disassembly of cytoskeletal structures comprising microtubules and their associated proteins.

Genes annotated directly (3):
- B9J08_000984: acts upstream of or within, IEA
- B9J08_001297: acts upstream of or within, IEA
- B9J08_003206: acts upstream of or within, IEA

Further genes annotated to more specific terms (2):
- B9J08_000417
- B9J08_003878

Identifier: GO:0070507
Synonyms: regulation of microtubule cytoskeleton organisation; regulation of microtubule dynamics
Parent terms: is a regulation of microtubule-based process; is a regulation of cytoskeleton organization
Regulates: regulates microtubule cytoskeleton organization
Child terms with annotated genes: regulation of spindle organization (3)
